Organism: Xenopus laevis
Source: Alliance of Genome Resources disease annotations (part 1 of 2)
Evidence codes: IEA electronic annotation

Associated genes (523):
- spint1.L: marker via orthology, IEA based on SPINT1 (Hsa)
- hsd17b10.L: marker via orthology, IEA based on HSD17B10 (Hsa)
- sncg.S: marker via orthology, IEA based on SNCG (Hsa)
- snca.S: marker via orthology, IEA based on SNCA (Hsa)
- tsc2.S: marker via orthology, IEA based on TSC2 (Hsa)
- bche.S: marker via orthology, IEA based on BCHE (Hsa) | implicated via orthology, IEA based on BCHE (Hsa)
- aifm1.L (apoptosis inducing factor, mitochondria associated 1 L homeolog): marker via orthology, IEA based on AIFM1 (Hsa)
- drd2.S: marker via orthology, IEA based on DRD2 (Hsa)
- uchl1.L: implicated via orthology, IEA based on UCHL1 (Hsa)
- apoa1.S: implicated via orthology, IEA based on APOA1 (Hsa)
- ngfr.S: implicated via orthology, IEA based on NGFR (Hsa)
- htr6.S: implicated via orthology, IEA based on HTR6 (Hsa)
- fgf1.L: marker via orthology, IEA based on FGF1 (Hsa)
- bcl2l2.S (BCL2-like 2 S homeolog): marker via orthology, IEA based on BCL2L2 (Hsa)
- drd4.S: marker via orthology, IEA based on DRD4 (Hsa)
- maob.L: implicated via orthology, IEA based on MAOB (Hsa)
- ccng1.L: marker via orthology, IEA based on CCNG1 (Hsa)
- uqcrc1.L: marker via orthology, IEA based on UQCRC1 (Hsa)
- apc.L: marker via orthology, IEA based on APC (Hsa)
- ctsd.S: implicated via orthology, IEA based on CTSD (Hsa)
- ccng1.S (cyclin G1 S homeolog): marker via orthology, IEA based on CCNG1 (Hsa)
- pnmt.L: implicated via orthology, IEA based on PNMT (Hsa)
- drd4.L: marker via orthology, IEA based on DRD4 (Hsa)
- casp3.2.S: marker via orthology, IEA based on CASP3 (Hsa)
- elk1.S: marker via orthology, IEA based on ELK1 (Hsa)
- pik3r1.L: implicated via orthology, IEA based on PIK3R1 (Hsa)
- slc2a1.L: marker via orthology, IEA based on SLC2A1 (Hsa)
- atp5mg.L: marker via orthology, IEA based on ATP5MG (Hsa)
- abca1.S: implicated via orthology, IEA based on ABCA1 (Hsa)
- psen1.S: implicated via orthology, IEA based on PSEN1 (Hsa)
- vegfa.S: implicated via orthology, IEA based on VEGFA (Hsa)
- nbn.L: marker via orthology, IEA based on NBN (Hsa)
- mcm2.L: implicated via orthology, IEA based on MCM2 (Hsa)
- ppara.S: implicated via orthology, IEA based on PPARA (Hsa)
- drd1.L: marker via orthology, IEA based on DRD1 (Hsa)
- ttr.S: implicated via orthology, IEA based on TTR (Hsa)
- grin2a.L: marker via orthology, IEA based on GRIN2A (Hsa)
- pak1.L: marker via orthology, IEA based on PAK1 (Hsa)
- epor.L: marker via orthology, IEA based on EPOR (Hsa)
- cd36.S: marker via orthology, IEA based on CD36 (Hsa)
- pdgfb.S: marker via orthology, IEA based on PDGFB (Hsa)
- mfn1.S (mitofusin 1 S homeolog): marker via orthology, IEA based on MFN1 (Hsa)
- gsr.L: marker via orthology, IEA based on GSR (Hsa)
- snap91.L: marker via orthology, IEA based on SNAP91 (Hsa)
- klc1.L: implicated via orthology, IEA based on KLC1 (Hsa)
- plcb1.S: marker via orthology, IEA based on PLCB1 (Hsa)
- fgfr1.L: marker via orthology, IEA based on FGFR1 (Hsa)
- calm1.L: marker via orthology, IEA based on CALM1 (Hsa)
- sncg.L: marker via orthology, IEA based on SNCG (Hsa)
- adra1a.S: implicated via orthology, IEA based on ADRA1A (Hsa)
- sirt3.S: marker via orthology, IEA based on SIRT3 (Hsa)
- cebpa.S: marker via orthology, IEA based on CEBPA (Hsa)
- chat.S: implicated via orthology, IEA based on CHAT (Hsa)
- pdgfb.L: marker via orthology, IEA based on PDGFB (Hsa)
- phactr2.S: marker via orthology, IEA based on PHACTR2 (Hsa)
- esr2.L: implicated via orthology, IEA based on ESR2 (Hsa) | marker via orthology, IEA based on ESR2 (Hsa)
- ccl5.S: marker via orthology, IEA based on CCL5 (Hsa)
- selp.S: marker via orthology, IEA based on SELP (Hsa)
- tnf.L: marker via orthology, IEA based on TNF (Hsa) | implicated via orthology, IEA based on TNF (Hsa)
- serpinf1.L: marker via orthology, IEA based on SERPINF1 (Hsa)
- becn1.L: marker via orthology, IEA based on BECN1 (Hsa)
- sncb.L: marker via orthology, IEA based on SNCB (Hsa)
- lrp8.S: implicated via orthology, IEA based on LRP8 (Hsa)
- baiap2.S: marker via orthology, IEA based on BAIAP2 (Hsa)
- phactr2.L: marker via orthology, IEA based on PHACTR2 (Hsa)
- ccl5.L: marker via orthology, IEA based on CCL5 (Hsa)
- napb.S: marker via orthology, IEA based on NAPB (Hsa)
- bptf.L: marker via orthology, IEA based on BPTF (Hsa)
- gsk3b.L: implicated via orthology, IEA based on GSK3B (Hsa)
- psen2.S: implicated via orthology, IEA based on PSEN2 (Hsa)
- lpl.S: implicated via orthology, IEA based on LPL (Hsa)
- cyp19a1.L: implicated via orthology, IEA based on CYP19A1 (Hsa)
- sirt3.2.L (sirtuin (silent mating type information regulation 2 homolog) 3, gene 2 L homeolog): marker via orthology, IEA based on SIRT3 (Hsa)
- hspa9.L: marker via orthology, IEA based on HSPA9 (Hsa)
- nfe2l2.S: implicated via orthology, IEA based on NFE2L2 (Hsa)
- mapk8.S: marker via orthology, IEA based on MAPK8 (Hsa)
- ncstn.S: implicated via orthology, IEA based on NCSTN (Hsa)
- bche.L: implicated via orthology, IEA based on BCHE (Hsa) | marker via orthology, IEA based on BCHE (Hsa)
- hadhb.S: marker via orthology, IEA based on HADHB (Hsa)
- c3.L: implicated via orthology, IEA based on C3 (Hsa)
- ndufa5.L: marker via orthology, IEA based on NDUFA5 (Hsa)
- bdnf.L (brain-derived neurotrophic factor L homeolog): marker via orthology, IEA based on BDNF (Hsa) | implicated via orthology, IEA based on BDNF (Hsa)
- ppp1r9b.L: marker via orthology, IEA based on PPP1R9B (Hsa)
- igf1r.S (insulin like growth factor 1 receptor S homeolog): marker via orthology, IEA based on IGF1R (Hsa)
- htr6.L (5-hydroxytryptamine (serotonin) receptor 6, G protein-coupled L homeolog): implicated via orthology, IEA based on HTR6 (Hsa)
- uchl1.S: implicated via orthology, IEA based on UCHL1 (Hsa)
- bptf.S: marker via orthology, IEA based on BPTF (Hsa)
- slc8a2.S: marker via orthology, IEA based on SLC8A2 (Hsa)
- sell.S (selectin L S homeolog): marker via orthology, IEA based on SELL (Hsa)
- ndufb3.L (NADH:ubiquinone oxidoreductase subunit B3 L homeolog): marker via orthology, IEA based on NDUFB3 (Hsa)
- fxyd6.S: marker via orthology, IEA based on FXYD6 (Hsa)
- atp5po.S: marker via orthology, IEA based on ATP5PO (Hsa)
- dlst.S: implicated via orthology, IEA based on DLST (Hsa)
- gcg.S: implicated via orthology, IEA based on GCG (Hsa)
- akr7a2.S: marker via orthology, IEA based on AKR7A2 (Hsa)
- apoe.L: implicated via orthology, IEA based on APOE (Hsa)
- glud1.L: marker via orthology, IEA based on GLUD1 (Hsa)
- cast.L: marker via orthology, IEA based on CAST (Hsa)
- atf2.S: marker via orthology, IEA based on ATF2 (Hsa)
- appl1.S: implicated via orthology, IEA based on APPL1 (Hsa)
- bax.S: marker via orthology, IEA based on BAX (Hsa)
- bcl2l2.L: marker via orthology, IEA based on BCL2L2 (Hsa)
- tsc2.L: marker via orthology, IEA based on TSC2 (Hsa)
- hmox1.S: implicated via orthology, IEA based on HMOX1 (Hsa)
- casp3.2.L: marker via orthology, IEA based on CASP3 (Hsa)
- spint1.S: marker via orthology, IEA based on SPINT1 (Hsa)
- ass1.L (argininosuccinate synthase 1 L homeolog): marker via orthology, IEA based on ASS1 (Hsa)
- casp3.L: marker via orthology, IEA based on CASP3 (Hsa)
- ephx1.S: marker via orthology, IEA based on EPHX1 (Hsa)
- slc8a2.L (solute carrier family 8 member A2 L homeolog): marker via orthology, IEA based on SLC8A2 (Hsa)
- opa1.S: marker via orthology, IEA based on OPA1 (Hsa)
- casp6.L: marker via orthology, IEA based on CASP6 (Hsa)
- drd5.S: marker via orthology, IEA based on DRD5 (Hsa)
- ndufa6.S: marker via orthology, IEA based on NDUFA6 (Hsa)
- esr1.L: implicated via orthology, IEA based on ESR1 (Hsa)
- htra2.S: marker via orthology, IEA based on HTRA2 (Hsa)
- cd40lg.S: marker via orthology, IEA based on CD40LG (Hsa)
- ucp1.L: marker via orthology, IEA based on UCP1 (Hsa)
- lep.S: marker via orthology, IEA based on LEP (Hsa)
- cdk5r1.L: implicated via orthology, IEA based on CDK5R1 (Hsa)
- mcm2.S: implicated via orthology, IEA based on MCM2 (Hsa)
- hnrnpa1.L: marker via orthology, IEA based on HNRNPA1 (Hsa)
- maoa.L: implicated via orthology, IEA based on MAOA (Hsa)
- mfn2.S: marker via orthology, IEA based on MFN2 (Hsa)
- hadha.L: marker via orthology, IEA based on HADHA (Hsa)
- bcl2.L: marker via orthology, IEA based on BCL2 (Hsa)
- slc8a3.S: marker via orthology, IEA based on SLC8A3 (Hsa)
- ptgs2.S: marker via orthology, IEA based on PTGS2 (Hsa)
- sorl1.L: implicated via orthology, IEA based on SORL1 (Hsa)
- atf2.L: marker via orthology, IEA based on ATF2 (Hsa)
- ctnnb1.L: marker via orthology, IEA based on CTNNB1 (Hsa)
- mapk10.S: marker via orthology, IEA based on MAPK10 (Hsa)
- anxa5.S: marker via orthology, IEA based on ANXA5 (Hsa)
- nfe2l2.L: implicated via orthology, IEA based on NFE2L2 (Hsa)
- tfam.S: implicated via orthology, IEA based on TFAM (Hsa)
- il6r.L: implicated via orthology, IEA based on IL6R (Hsa)
- pck1.L (phosphoenolpyruvate carboxykinase 1 L homeolog): implicated via orthology, IEA based on PCK1 (Hsa)
- vldlr.L: implicated via orthology, IEA based on VLDLR (Hsa)
- egr1.L: marker via orthology, IEA based on EGR1 (Hsa)
- ppp3r1.S: implicated via orthology, IEA based on PPP3R1 (Hsa)
- pon2.L: implicated via orthology, IEA based on PON2 (Hsa)
- c2.L: implicated via orthology, IEA based on C2 (Hsa)
- barhl1.L: marker via orthology, IEA based on BARHL1 (Hsa)
- mmp2.S: marker via orthology, IEA based on MMP2 (Hsa)
- ctss.S: marker via orthology, IEA based on CTSS (Hsa)
- irs1.S: implicated via orthology, IEA based on IRS1 (Hsa) | marker via orthology, IEA based on IRS1 (Hsa)
- app.L: implicated via orthology, IEA based on APP (Hsa)
- grn.L: implicated via orthology, IEA based on GRN (Hsa)
- foxo3.L: marker via orthology, IEA based on FOXO3 (Hsa)
- hif1a.S: marker via orthology, IEA based on HIF1A (Hsa)
- plcd1.S: marker via orthology, IEA based on PLCD1 (Hsa)
- atp5po.L: marker via orthology, IEA based on ATP5PO (Hsa)
- elk1.L: marker via orthology, IEA based on ELK1 (Hsa)
- drd1.S: marker via orthology, IEA based on DRD1 (Hsa)
- il1b.S: marker via orthology, IEA based on IL1B (Hsa) | implicated via orthology, IEA based on IL1B (Hsa)
- apoa1.L: implicated via orthology, IEA based on APOA1 (Hsa)
- hspd1.L: marker via orthology, IEA based on HSPD1 (Hsa)
- cd40lg.L: marker via orthology, IEA based on CD40LG (Hsa)
- gdnf.L: marker via orthology, IEA based on GDNF (Hsa)
- cdc42.L: marker via orthology, IEA based on CDC42 (Hsa)
- nefl.L: marker via orthology, IEA based on NEFL (Hsa)
- il6r.S: implicated via orthology, IEA based on IL6R (Hsa)
- lpl.L: implicated via orthology, IEA based on LPL (Hsa)
- hmgcr.S: implicated via orthology, IEA based on HMGCR (Hsa)
- brip1.L: marker via orthology, IEA based on BRIP1 (Hsa)
- ercc2.L (excision repair cross-complementation group 2 L homeolog): marker via orthology, IEA based on ERCC2 (Hsa)
- csnk1d.S: marker via orthology, IEA based on CSNK1D (Hsa)
- clu.L: marker via orthology, IEA based on CLU (Hsa)
- tardbp.S: marker via orthology, IEA based on TARDBP (Hsa)
- tfam.L: implicated via orthology, IEA based on TFAM (Hsa)
- il1b.L (interleukin 1 beta L homeolog): marker via orthology, IEA based on IL1B (Hsa) | implicated via orthology, IEA based on IL1B (Hsa)
- epo.L (erythropoietin L homeolog): implicated via orthology, IEA based on EPO (Hsa)
- casp7.S: implicated via orthology, IEA based on CASP7 (Hsa)
- wt1.L: implicated via orthology, IEA based on WT1 (Hsa)
- hnrnpa1.S: marker via orthology, IEA based on HNRNPA1 (Hsa)
- chat.L: implicated via orthology, IEA based on CHAT (Hsa)
- bace2.S: marker via orthology, IEA based on BACE2 (Hsa) | implicated via orthology, IEA based on BACE2 (Hsa)
- epha4.S: marker via orthology, IEA based on EPHA4 (Hsa)
- hspa1a.S (heat shock protein family A (Hsp70) member 1A S homeolog): implicated via orthology, IEA based on HSPA1A (Hsa)
- ntf3.L: implicated via orthology, IEA based on NTF3 (Hsa)
- mmp9.S: marker via orthology, IEA based on MMP9 (Hsa)
- abat.S (4-aminobutyrate aminotransferase S homeolog): implicated via orthology, IEA based on ABAT (Hsa)
- dlg4.S: marker via orthology, IEA based on DLG4 (Hsa)
- ppp3r1.L (protein phosphatase 3 regulatory subunit B, alpha L homeolog): implicated via orthology, IEA based on PPP3R1 (Hsa)
- opa1.L: marker via orthology, IEA based on OPA1 (Hsa)
- ide.S (insulin degrading enzyme S homeolog): marker via orthology, IEA based on IDE (Hsa)
- bdnf.S: implicated via orthology, IEA based on BDNF (Hsa) | marker via orthology, IEA based on BDNF (Hsa)
- irs2.L: marker via orthology, IEA based on IRS2 (Hsa)
- cebpb.S: marker via orthology, IEA based on CEBPB (Hsa)
- snrpa.S: marker via orthology, IEA based on SNRPA (Hsa)
- dnm1.S: marker via orthology, IEA based on DNM1 (Hsa)
- atr.L: marker via orthology, IEA based on ATR (Hsa)
- plcd1.L: marker via orthology, IEA based on PLCD1 (Hsa)
- kcnma1.L: implicated via orthology, IEA based on KCNMA1 (Hsa)
- casp7.L: implicated via orthology, IEA based on CASP7 (Hsa)
- hspa1a.L: implicated via orthology, IEA based on HSPA1A (Hsa)
- calm1.S: marker via orthology, IEA based on CALM1 (Hsa)
- ndufa5.S: marker via orthology, IEA based on NDUFA5 (Hsa)
- e2f1.L (E2F transcription factor 1 L homeolog): marker via orthology, IEA based on E2F1 (Hsa)
- slc8a3.L: marker via orthology, IEA based on SLC8A3 (Hsa)
- ndufb8.S: marker via orthology, IEA based on NDUFB8 (Hsa)
- prkcb.S: marker via orthology, IEA based on PRKCB (Hsa)
- mbl2.L: implicated via orthology, IEA based on MBL2 (Hsa) | marker via orthology, IEA based on MBL2 (Hsa)
- il6st.S: marker via orthology, IEA based on IL6ST (Hsa)
- dnm1l.S: marker via orthology, IEA based on DNM1L (Hsa)
- pik3r1.S: implicated via orthology, IEA based on PIK3R1 (Hsa)
- cast.S (calpastatin S homeolog): marker via orthology, IEA based on CAST (Hsa)
- hmgcr.L: implicated via orthology, IEA based on HMGCR (Hsa)
- abca1.L: implicated via orthology, IEA based on ABCA1 (Hsa)
- ptgs2.L: marker via orthology, IEA based on PTGS2 (Hsa)
- selp.L (selectin P L homeolog): marker via orthology, IEA based on SELP (Hsa)
- pak1.S: marker via orthology, IEA based on PAK1 (Hsa)
- cebpa.L: marker via orthology, IEA based on CEBPA (Hsa)
- htr1a.L: marker via orthology, IEA based on HTR1A (Hsa)
- casp9.S: marker via orthology, IEA based on CASP9 (Hsa)
- stat3.L: implicated via orthology, IEA based on STAT3 (Hsa)
- capn1.L: marker via orthology, IEA based on CAPN1 (Hsa)
- cox7c.S: marker via orthology, IEA based on COX7C (Hsa)
- pnmt.S: implicated via orthology, IEA based on PNMT (Hsa)
- kcnc4.L: marker via orthology, IEA based on KCNC4 (Hsa)
- hif1a.L: marker via orthology, IEA based on HIF1A (Hsa)
- pawr.S: marker via orthology, IEA based on PAWR (Hsa)
- a2m.S: implicated via orthology, IEA based on A2M (Hsa)
- cyp46a1.3.L: implicated via orthology, IEA based on CYP46A1 (Hsa)
- adipoq.L (adiponectin, C1Q and collagen domain containing L homeolog): marker via orthology, IEA based on ADIPOQ (Hsa)
- ephx1.L: marker via orthology, IEA based on EPHX1 (Hsa)
- cdk7.L: marker via orthology, IEA based on CDK7 (Hsa)
- nudt1.S: marker via orthology, IEA based on NUDT1 (Hsa)
- hadhb.L: marker via orthology, IEA based on HADHB (Hsa)
- chrna4.L: marker via orthology, IEA based on CHRNA4 (Hsa)
- aqp4.S: marker via orthology, IEA based on AQP4 (Hsa)
- cdk5.L: implicated via orthology, IEA based on CDK5 (Hsa)
- mfn2.L: marker via orthology, IEA based on MFN2 (Hsa)
- kcnc4.S: marker via orthology, IEA based on KCNC4 (Hsa)
- ptgs1.S: marker via orthology, IEA based on PTGS1 (Hsa)
- chrna4.S: marker via orthology, IEA based on CHRNA4 (Hsa)
- ass1p.S: marker via orthology, IEA based on ASS1 (Hsa)
- drd5.L: marker via orthology, IEA based on DRD5 (Hsa)
- gucy1b1.L: marker via orthology, IEA based on GUCY1B1 (Hsa)
- npy.L: marker via orthology, IEA based on NPY (Hsa)
- vim.L: marker via orthology, IEA based on VIM (Hsa)
- c5ar1.L: marker via orthology, IEA based on C5AR1 (Hsa)
- maob.S: implicated via orthology, IEA based on MAOB (Hsa)
- anxa5.L: marker via orthology, IEA based on ANXA5 (Hsa)
- slc2a1.S: marker via orthology, IEA based on SLC2A1 (Hsa)
- lep.L: marker via orthology, IEA based on LEP (Hsa)
- ctnnb1.S: marker via orthology, IEA based on CTNNB1 (Hsa)
- timp2.S: marker via orthology, IEA based on TIMP2 (Hsa)
- ntrk2.L: implicated via orthology, IEA based on NTRK2 (Hsa)
- tmed10.L: marker via orthology, IEA based on TMED10 (Hsa)
- eef2.L: marker via orthology, IEA based on EEF2 (Hsa)
- casp2.S: marker via orthology, IEA based on CASP2 (Hsa)
- hsd17b3.L (hydroxysteroid (17-beta) dehydrogenase 3 L homeolog): marker via orthology, IEA based on HSD17B3 (Hsa)
- ece1.L: implicated via orthology, IEA based on ECE1 (Hsa)
- sod1.S: marker via orthology, IEA based on SOD1 (Hsa)
- lipc.S: implicated via orthology, IEA based on LIPC (Hsa)
- tbp.L: marker via orthology, IEA based on TBP (Hsa)
- igf1.L: implicated via orthology, IEA based on IGF1 (Hsa) | marker via orthology, IEA based on IGF1 (Hsa)
- eef2k.L: marker via orthology, IEA based on EEF2K (Hsa)
- crh.L: marker via orthology, IEA based on CRH (Hsa)
- vldlr.S: implicated via orthology, IEA based on VLDLR (Hsa)
- clock.L: implicated via orthology, IEA based on CLOCK (Hsa)
- prkcb.L: marker via orthology, IEA based on PRKCB (Hsa)
- cd36.L: marker via orthology, IEA based on CD36 (Hsa)
- ttr.L: implicated via orthology, IEA based on TTR (Hsa)

Disease: Alzheimer's disease
A tauopathy that is characterized by memory lapses, confusion, emotional instability and progressive loss of mental ability and results in progressive memory loss, impaired thinking, disorientation, and changes in personality and mood starting and leads in advanced cases to a profound decline in cognitive and physical functioning and is marked histologically by the degeneration of brain neurons especially in the cerebral cortex and by the presence of neurofibrillary tangles and plaques containing beta-amyloid.
Identifier: DOID:10652
Synonyms: acute confusional senile dementia; AD; Alzheimer dementia (AD); Alzheimer disease; Alzheimer Sclerosis; Alzheimers dementia
Parent terms: is a dementia; is a tauopathy
Child terms with annotated genes: Alzheimer's disease 1 (8); Alzheimer's disease 2 (2); Alzheimer's disease 4 (4); Alzheimer's disease 3 (6); Alzheimer's disease 17 (1); Alzheimer's disease 18 (2)
